Gene list: PAX9
Species: Homo sapiens
Database: Harmonizome dataset Pathway Commons Protein-Protein Interactions
Description: paired box 9. This gene is a member of the paired box (PAX) family of transcription factors. Members of this gene family typically contain a paired box domain, an octapeptide, and a paired-type homeodomain. These genes play critical roles during fetal development and cancer growth. The specific function of the paired box 9 gene is unknown but it may involve development of stratified squamous epithelia as well as various organs and skeletal elements. [provided by RefSeq, Jul 2008] (NCBI Entrez Gene Database, 5083)
Link: http://www.ncbi.nlm.nih.gov/gene/5083
Set type: interacting protein
Association: protein-protein associations from low-throughput or high-throughput protein-protein interaction data
Measurement: association by data aggregation

Genes (11):
- GTF2A1L (general transcription factor IIA subunit 1 like)
- KDM5B (lysine demethylase 5B)
- TRIP4 (thyroid hormone receptor interactor 4)
- TLE1 (TLE family member 1, transcriptional corepressor)
- NR0B2 (nuclear receptor subfamily 0 group B member 2)
- FUBP3 (far upstream element binding protein 3)
- ZNF440 (zinc finger protein 440)
- MSX1 (msh homeobox 1)
- TLE2 (TLE family member 2, transcriptional corepressor)
- ZNF580 (zinc finger protein 580)
- SSX4B (SSX family member 4B)
